regulation of glucocorticoid biosynthetic process (GO:0031946)
Mus musculus, miEAA, GO Annotations indirect mature

microRNAs (9):
- mmu-miR-5130
- mmu-miR-362-5p
- mmu-miR-3057-5p
- mmu-miR-129-5p
- mmu-miR-28b
- mmu-miR-28c
- mmu-miR-30e-5p
- mmu-miR-1897-5p
- mmu-miR-425-5p
